Set: PMC2928401__F8
Species: Homo sapiens
Database: Harmonizome dataset PFOCR Pathway Figure Associations 2023
Description: Identification of Primary Gene Targets of TFAP2C in Hormone Responsive Breast Carcinoma Cells (Pathway Figure Optical Character Recognition, )
Study: PMC2928401
Link: https://pfocr.wikipathways.org/figures/PMC2928401__F8.html
Set type: pathway

Genes (24):
PRLR, BTC, SHC1, NCOA1, BHLHE40, NCOA3, TP63, UNK, MYCBP2, CRABP2, MYC, MTHFD1, SMAD3, ACD, HSP90AA1, COL18A1, IGFBP5, CD55, SCARB1, SP7, COMT, EPHB4, ESR1, EPS8
